Compounds and their targets, DrugCentral
Organism: Hepatitis C virus genotype 6a (isolate 6a33) (HCV)

velpatasvir: Genome polyprotein (Q5I2N3; inhibitor; mechanism of action; pEC50 11.097; polyprotein)
